Curated Gene Ontology annotations of one organism
Evidence codes: ISS sequence or structural similarity

mitochondrial inner membrane (cellular component, GO:0005743)
- MT-CYB (Cytochrome b): located in, ISS

Organism: Drepanornis albertisi
